Gene set: GOMF_VERY_LONG_CHAIN_FATTY_ACYL_COA_HYDROLASE_ACTIVITY
Species: Mus musculus
Database: MSigDB 2026.2.Mm, GO molecular function
Description: very long-chain fatty acyl-CoA hydrolase activity
Exact source: GO:0052817

Members (5):
- Abcd3 (ATP-binding cassette, sub-family D member 3)
- Baat (bile acid-Coenzyme A: amino acid N-acyltransferase)
- Abcd1 (ATP-binding cassette, sub-family D member 1)
- Acot3 (acyl-CoA thioesterase 3)
- Abcd2 (ATP-binding cassette, sub-family D member 2)
